UDP-xylosyltransferase activity
Xenopus laevis, Gene Ontology annotations

Catalysis of the transfer of a xylosyl group from UDP-xylose to an acceptor molecule.

Identifier: GO:0035252
Parent terms: is a UDP-glycosyltransferase activity; is a xylosyltransferase activity
Child terms with annotated genes: protein xylosyltransferase activity (4); ribitol beta-1,4-xylosyltransferase activity (1); xylosyl alpha-1,3-xylosyltransferase activity (1); UDP-D-xylose:beta-D-glucoside alpha-1,3-D-xylosyltransferase activity (3)
Aspect: molecular function
Evidence codes: IEA electronic annotation; ISS sequence or structural similarity

Genes annotated directly (4):
- xxylt1.S (xyloside xylosyltransferase 1 S homeolog): enables, IEA
- gxylt2.L (glucoside xylosyltransferase 2 L homeolog): enables, IEA
- gxylt1.L (glucoside xylosyltransferase 1 L homeolog): enables, IEA
- gxylt2.S (glucoside xylosyltransferase 2 S homeolog): enables, ISS; IEA

Further genes annotated to more specific terms (5):
xylt2.L, rxylt1.S, xylt1.L, poglut1.S, xylt1.S
